microRNA set: SUPV3L1
Species: Homo sapiens
Database: miEAA, miRTarBase mature

microRNAs (4):
hsa-miR-320a-3p hsa-miR-27b-3p hsa-miR-98-5p hsa-miR-200b-3p
